# PMC4640865-pone.0142693.s006.docx-0-PRKCH PRKCH

Organism: Homo sapiens
Source: Enrichr library Rummagene kinases
Set type: gene sets mined from supplementary tables of open-access papers
Resource: https://rummagene.com/

Genes (33):
DPYSL2, MAPK3, PRKAR2B, NCK1, RTN4R, CRKL, PFN1, SEMA4D, PRKD1, ITGA10, NTRK2, SMO, PRKCB, GNB4, PDGFB, SEMA3D, ADAM28, SEMA6B, ROBO2, TUBB3, CXCR4, NTNG1, WNT4, PFN2, GLI2,
SOS2, MYL1, ITGA11, ITGB1, FZD7, PAK5, GNA15, PRKACA

Study: PMC4640865
